microRNA set: SLC9A6
Species: Homo sapiens
Database: miEAA, miRTarBase mature

microRNAs (12):
hsa-miR-103a-3p hsa-miR-15a-5p hsa-miR-15b-5p hsa-miR-16-5p hsa-miR-195-5p hsa-miR-19a-3p hsa-miR-19b-3p hsa-miR-21-5p hsa-miR-23b-3p hsa-miR-31-3p hsa-miR-421 hsa-miR-93-5p
